Organism: Rattus norvegicus
Source: Gene Ontology annotations
Aspect: biological process
Evidence codes: ISO sequence orthology

Genes annotated directly: acts upstream of or within, ISO (5):
Cav3 Tgfb1 Wnt5a Etv5 Phb2

GO term: regulation of branching involved in mammary gland duct morphogenesis
Any process that modulates the rate, frequency, or extent of branching involved in mammary gland duct morphogenesis.
Identifier: GO:0060762
Parent terms: is a regulation of morphogenesis of a branching structure; is a regulation of morphogenesis of an epithelium; is a regulation of animal organ morphogenesis
Regulates: regulates branching involved in mammary gland duct morphogenesis
